Disease: complex cortical dysplasia with other brain malformations 1
Species: Rattus norvegicus
Database: Alliance of Genome Resources disease annotations
Description: A complex cortical dysplasia with other brain malformations that has material basis in autosomal dominant inheritance of heterozygous mutation in the tubulin beta 3 class III (TUBB3) gene on chromosome 16q24.3.
Identifier: DOID:0090137
Synonyms: CDCBM1; cortical dysgenesis with pontocerebellar hypoplasia due to TUBB3 mutation
Parent terms: is a autosomal dominant disease; is a complex cortical dysplasia with other brain malformations
Evidence codes: IEA electronic annotation

Associated genes (8):
- Tubb1 (tubulin, beta 1 class VI): implicated via orthology, IEA based on TUB2 (Sce)
- Tubb2a (tubulin, beta 2A class IIa): implicated via orthology, IEA based on TUB2 (Sce)
- Tubb2b (tubulin, beta 2B class IIb): implicated via orthology, IEA based on TUB2 (Sce)
- Tubb3 (tubulin, beta 3 class III): implicated via orthology, IEA based on TUB2 (Sce), TUBB3 (Hsa)
- Tubb4a (tubulin, beta 4A class IVa): implicated via orthology, IEA based on TUB2 (Sce)
- Tubb4b (tubulin, beta 4B class IVb): implicated via orthology, IEA based on TUB2 (Sce)
- Tubb5 (tubulin, beta 5 class I): implicated via orthology, IEA based on TUB2 (Sce)
- Tubb6 (tubulin, beta 6 class V): implicated via orthology, IEA based on TUB2 (Sce)
